Organism: Mus musculus
Source: miEAA, miRWalk GO mature

microRNAs (5):
mmu-miR-181a-5p, mmu-miR-758-3p, mmu-miR-30e-5p, mmu-miR-19b-3p, mmu-miR-340-5p

microRNA set: GO0046625 sphingolipid binding
